Compound: GW642138X
Species: Homo sapiens
Database: Probes & Drugs

Targets (11):
- AGPS (alkylglycerone phosphate synthase): inhibitor; biochemical pActivity 5.66
- MAP2K2 (mitogen-activated protein kinase kinase 2): inhibitor; biochemical pActivity 5.74
- GRK2 (G protein-coupled receptor kinase 2): inhibitor; biochemical pActivity 5.74
- TYK2 (tyrosine kinase 2): inhibitor
- AAK1 (AP2 associated kinase 1): inhibitor; biochemical pActivity 5.68
- CDK6 (cyclin dependent kinase 6): inhibitor; biochemical pActivity 5.77
- NNT (nicotinamide nucleotide transhydrogenase): inhibitor; biochemical pActivity 5.97
- ACAD8 (acyl-CoA dehydrogenase family member 8): inhibitor; biochemical pActivity 5.66
- VDAC3 (voltage dependent anion channel 3): inhibitor; biochemical pActivity 5.69
- IRAK4 (interleukin 1 receptor associated kinase 4): inhibitor; biochemical pActivity 5.71
- STK26 (serine/threonine kinase 26): inhibitor; biochemical pActivity 5.74
